autosomal dominant intellectual developmental disorder 26
Homo sapiens, Rat Genome Database disease ontology annotations

An autosomal dominant intellectual developmental disorder that has material basis in an autosomal dominant mutation of the AUTS2 gene on chromosome 7q11.22.

Identifier: DOID:0070056
Synonyms: autosomal dominant mental retardation 26; autosomal dominant non-syndromic intellectual disability 26; MRD26
Parent terms: is a autosomal dominant intellectual developmental disorder
Evidence codes: IAGP association of genotype and phenotype; ISS sequence or structural similarity

Genes annotated directly (4):
- RYR1 (ryanodine receptor 1): IAGP from ClinVar PMID:11575529
- KMT2D (lysine methyltransferase 2D): IAGP from ClinVar PMID:25741868
- MYCBP2 (MYC binding protein 2): IAGP from ClinVar PMID:25741868
- AUTS2 (activator of transcription and developmental regulator AUTS2): IAGP from ClinVar; IAGP from OMIM; IAGP from ClinVar PMID:17576681; 8 more
